# backward point velocity variant

Organism: Caenorhabditis elegans
Source: WormBase phenotype annotations

Animals exhibit variations in the velocity of backward translocation of any point along the animal's track from that observed for control animals.

Genes whose perturbation gives this phenotype (57):
- cat-2 (Biopterin-dependent aromatic amino acid hydroxylase family profile domain-containing protein;Tyrosine 3-monooxygenase): (allele) WBPaper00043908
- daf-3 (Smad protein daf-3): (allele) WBPaper00043908
- daf-7 (Dauer larva development regulatory growth factor daf-7): (allele) WBPaper00043908
- egl-12: (allele) WBPaper00043908
- egl-18 (Putative transcription factor egl-18): (allele) WBPaper00043908
- egl-19 (Voltage-dependent L-type calcium channel subunit alpha): (allele) WBPaper00043908
- egl-20 (Protein Wnt): (allele) WBPaper00043908
- egl-27 (Egg-laying defective protein 27;GATA-type domain-containing protein): (allele) WBPaper00043908
- egl-28: (allele) WBPaper00043908
- egl-32: (allele) WBPaper00043908
- egl-33: (allele) WBPaper00043908
- egl-4 (cGMP-dependent protein kinase;cGMP-dependent protein kinase egl-4): (allele) WBPaper00043908
- egl-46 (Transcription factor egl-46): (allele) WBPaper00043908
- F55A8.7: (allele) WBPaper00043908
- flp-18 (SVPGVLRF-amide 3): (allele) WBPaper00043908
- flp-20 (FMRF-Like Peptide): (allele) WBPaper00043908
- flr-1 (amiloride-sensitive sodium channel family protein): (allele) WBPaper00043908
- goa-1 (Guanine nucleotide-binding protein G(o) subunit alpha): (allele) WBPaper00043908
- gpb-2 (Guanine nucleotide-binding protein subunit beta-2): (allele) WBPaper00043908
- ins-28 (INSulin related): (allele) WBPaper00043908
- lev-1 (Acetylcholine receptor subunit beta-type lev-1): (allele) WBPaper00043908
- nlp-3 (Neuropeptide-Like Protein): (allele) WBPaper00043908
- nlp-8 (SFDRMGGTEFGLM): (allele) WBPaper00043908
- ocr-3 (Ion transport domain-containing protein): (allele) WBPaper00043908
- ocr-4 (Ion transport domain-containing protein): (allele) WBPaper00043908
- scc-2 (Nipped-B-like protein scc-2): (allele) WBPaper00043908
- sem-4 (Spalt-like protein sem-4): (allele) WBPaper00043908
- ser-5 (G-protein coupled receptors family 1 profile domain-containing protein): (allele) WBPaper00043908
- syg-2 (Nephrin;Synaptogenesis protein syg-2): (allele) WBPaper00043908
- T10A3.2 (ncRNA): (allele) WBPaper00043908
- T10A3.5 (ncRNA): (allele) WBPaper00043908
- T19A6.1 (PQ-loop repeat-containing protein 1): (allele) WBPaper00043908
- trpa-1 (Ion transport domain-containing protein;Transient receptor potential cation channel subfamily A member 1 homolog): (allele) WBPaper00043908
- trpa-2 (Ion_trans domain-containing protein): (allele) WBPaper00043908
- unc-1 (Band 7 domain-containing protein;Protein unc-1): (allele) WBPaper00043908
- unc-10 (Rab-3-interacting molecule unc-10): (allele) WBPaper00043908
- unc-104 (Kinesin-like protein unc-104): (allele) WBPaper00043908
- unc-115 (Actin-binding lim zn-finger protein limatin involved in axon guidance): (allele) WBPaper00043908
- unc-16 (JNK-interacting protein): (allele) WBPaper00043908
- unc-18 (Acetylcholine regulator unc-18): (allele) WBPaper00043908
- unc-2 (Voltage-dependent calcium channel type A subunit alpha-1): (allele) WBPaper00043908
- unc-26 (Synaptojanin): (allele) WBPaper00043908
- unc-3 (Transcription factor unc-3): (allele) WBPaper00043908
- unc-32 (V-type proton ATPase 116 kDa subunit a 1): (allele) WBPaper00043908
- unc-34 (VASP tetramerization domain-containing protein;VASP_tetra domain-containing protein;WH1 domain-containing protein): (allele) WBPaper00043908
- unc-37 (Transcription factor unc-37): (allele) WBPaper00043908
- unc-38 (Acetylcholine receptor subunit alpha-type unc-38): (allele) WBPaper00043908
- unc-4 (Homeobox protein unc-4): (allele) WBPaper00043908
- unc-40 (Netrin receptor unc-40): (allele) WBPaper00043908
- unc-42 (Homeobox protein unc-42): (allele) WBPaper00043908
- unc-63 (Acetylcholine receptor subunit alpha-type unc-63): (allele) WBPaper00043908
- unc-7 (Innexin;Innexin unc-7): (allele) WBPaper00043908
- unc-75 (RRM domain-containing protein): (allele) WBPaper00043908
- unc-77 (Sodium leak channel NALCN): (allele) WBPaper00043908
- unc-8 (Degenerin unc-8): (allele) WBPaper00043908
- unc-9 (Innexin;Innexin unc-9): (allele) WBPaper00043908
- vab-7 (Homeobox protein vab-7): (allele) WBPaper00043908

Further genes annotated to more specific terms (216):
snf-9 ins-2 npr-9 ets-10 egl-14 gpa-13 nlp-2 acr-21 egl-49 ser-7 npr-2 unc-127 egl-50 unc-116 gpa-16 dop-2 gpa-1 ins-15 pmk-1 egl-10 del-9 egl-8 del-1 gpa-3 C38D9.2
unc-89 unc-101 unc-31 gpa-12 egl-9 unc-60 nlp-17 ser-4 del-7 ser-1 C15C8.6 egl-13 unc-122 unc-86 npr-5 21ur-14100 egl-24 21ur-7268 unc-103 snf-11 rab-3 gpa-11 egl-6 acd-5 acr-11
egl-36 nca-2 syg-1 jnk-1 nlp-18 egl-37 egas-2 21ur-8078 flp-19 unc-118 K11G12.9 flp-11 T01B6.1 acr-19 nlp-14 ZK1290.18 cat-4 dop-3 tdc-1 acr-2 21ur-11728 tph-1 T19C4.t1 npr-11 sma-3
egl-40 21ur-2262 ins-25 octr-1 21ur-4646 acr-10 unc-80 flp-28 T19C4.5 flp-16 unc-105 W07E11.1 osm-9 C15C8.8 sng-1 21ur-14233 mec-10 ins-27 T19C4.19 egl-15 egl-47 snf-2 egl-31 unc-55 gpa-7
ins-3 unc-44 egl-2 trp-1 gpa-4 egl-44 mod-5 hcf-1 gly-2 C25D7.19 egl-11 unc-29 gpa-15 apb-1 npr-1 del-4 21ur-5158 acr-3 delm-2 acc-4 acr-7 flp-33 asic-2 ins-30 trp-4
pkc-1 unc-30 gpa-8 delm-1 acr-15 ZK1010.t1 bas-1 acr-6 eat-16 lon-2 lov-1 egl-7 flp-10 mod-1 C02D4.9 lev-8 C01G10.20 dnc-1 gpa-17 ins-4 egl-21 egl-5 snf-4 daf-5 acd-2
C27H5.9 21ur-13027 npr-10 snf-6 flp-13 dat-1 sma-2 egl-17 T14B1.1 gpa-6 gpa-5 nlp-20 basl-1 snf-7 acr-18 ser-2 F53F10.9 unc-69 T19C4.17 nlp-1 M01A10.7 F54E4.4 ins-18 dpy-20 unc-14
egg-5 npr-12 nlp-12 sup-9 21ur-4260 ins-16 unc-76 ins-31 tyra-3 acr-9 T19C4.12 gpa-14 flp-21 asic-1 C27H5.10 snf-10 flp-1 unc-98 egas-3 ocrl-1 npr-20 trp-2 pdl-1 flp-6 flp-12
trpl-2 snf-5 flp-17 egl-23 unc-79 npr-3 egl-30 nlp-15 tom-1 unc-108 dop-4 gon-2 unc-68 gpa-2 egl-1 gar-2

Identifier: WBPhenotype:0002323
Parent terms: is a velocity of movement variant
Child terms with annotated genes: backward point velocity decreased (88); backward point velocity increased (132)
